Organism: Homo sapiens
Source: Harmonizome dataset NURSA Protein Complexes
Set type: protein complex
Association: protein-protein complex associations by identification of protein in complex recovered using IP-MS
Measurement: protein complex by immuno-precipitation followed by mass spectrometry

Genes (173):
UBQLN4, TUBA3E, CDYL, PRDX1, RPS16, TRIP10, RPLP0, RUVBL2, ELOB, EEF1G, PRKAR2A, ACTG2, TAF9, H2AC7, RBBP7, TUBB6, DDX20, ATE1, TUBB, RPS3, MRM3, INTS11, RFC4, HSPA8, LARP7,
SIN3A, PCBP1, HDAC1, ZNF768, TUBA1C, RCOR1, ACTG1, RPS14, HSPD1, TUBA1A, DARS1, POLG2, RPS15A, RPL23, TAF12, SLX4, NOLC1, EFTUD2, ANXA2, RPL7, RPL7A, COPZ1, RPL12, NUMA1, HSPA1B,
HSP90AB1, SNRPD3, RPL23A, LDHA, RPS28, PBRM1, TAF10, HNRNPU, GTF2I, DSG1, GATAD2B, DSP, RPS13, PHC3, GSE1, ARRB1, FASN, HNRNPK, FRYL, RPL22, KCTD20, EXOSC2, NDRG1, RPS25, RPS4X,
HEXIM1, PRPF19, TAF1, MAD1L1, IPO8, TAF9B, SMARCC2, RFC2, CTTN, CDK9, BCL3, UNC13A, CBX4, NRK, RPS26, S100A4, EXOSC10, MKI67, MEPCE, EIF4A2, INF2, L3MBTL3, UBA52, GEMIN4, PHGDH,
TAF1L, ZNF609, PGM5, RFC3, RPL24, NOP2, RPS23, CSRP3, INTS4, DLST, TUBB7P, RBMX, TUBB4B, TAF4, ZBTB7A, RPLP2, HSP90AA1, EEF1A2, HSPA5, TOP2B, RPL13, EEF1A1, TAF6, FLNA, TAF5,
AFDN, TUBB2A, SNRPE, AHNAK2, HSPA1L, IARS1, CPD, DDB1, SAMD1, MSH2, VIM, ROBO1, ARL1, HSPB1, TOP2A, TAF8, RPS18, NUCLEOLIN, DCD, TCOF1, HSPA2, PHF21A, RPLP1, DDX17, GDI2,
PCBP2, TAF11, LYZ, KDM1A, HMG20B, TAF3, ERCC4, ERCC1, LMNA, CCT4, MYH9, NCKAP5L, TAF7, RUVBL1, MEF2A, TRIM21, MEF2D, GEMIN5, TXN, HSPA6, CBX8, RPL11, MYL12A

Gene list: BL6011 (PHIP)
